Organism: Homo sapiens
Source: Harmonizome dataset Pathway Commons Protein-Protein Interactions
Set type: interacting protein
Association: protein-protein associations from low-throughput or high-throughput protein-protein interaction data
Measurement: association by data aggregation

Genes (2):
- SUMO1 (small ubiquitin like modifier 1)
- UBC (ubiquitin C)

Set: ZFX
zinc finger protein, X-linked. This gene on the X chromosome is structurally similar to a related gene on the Y chromosome. It encodes a member of the krueppel C2H2-type zinc-finger protein family. The full-length protein contains an acidic transcriptional activation domain (AD), a nuclear localization sequence (NLS) and a DNA binding domain (DBD) consisting of 13 C2H2-type zinc fingers. Studies in mouse embryonic and adult hematopoietic stem cells showed that this gene was required as a transcriptional regulator for self-renewal of both stem cell types, but it was dispensable for growth and differentiation of their progeny. Multiple alternatively spliced transcript variants encoding different isoforms have been identified, but the full-length nature of some variants has not been determined. [provided by RefSeq, May 2010] (NCBI Entrez Gene Database, 7543)
Link: http://www.ncbi.nlm.nih.gov/gene/7543
